increased erythrocyte protoporphyrin level
Mus musculus, Mouse Genome Informatics, Mammalian Phenotype annotations of single-gene genotypes

an accumulation of the intermediates of heme biosynthesis in red blood cells

Identifier: MP:0011188
Parent terms: is a abnormal erythrocyte morphology; is a increased porphyrin level

Genes whose perturbation gives this phenotype (10):
- Ank1 (ankyrin 1, erythroid): Ank1<nb>/Ank1<nb> PMID:658175; Ank1<nb>/Ank1<+> PMID:658175
- Exoc6 (exocyst complex component 6): Exoc6<hbd>/Exoc6<hbd> PMID:3960859; Exoc6<hbd>/Exoc6<hbd> PMID:9292544
- Fech (ferrochelatase): Fech<m1Pas>/Fech<m1Pas> PMID:1939658
- Heph (hephaestin): Heph<sla>/Y PMID:658175
- Hmbs (hydroxymethylbilane synthase): Hmbs<tm1.1Rjde>/Hmbs<tm1.1Rjde> PMID:30615115
- Kit (Kit proto-oncogene receptor tyrosine kinase): Kit<W>/Kit<W-v> PMID:658175
- Kitl (kit ligand): Kitl<Sl>/Kitl<Sl-d> PMID:658175
- Slc11a2 (solute carrier family 11 (proton-coupled divalent metal ion transporters), member 2): Slc11a2<mk>/Slc11a2<mk> PMID:658175
- Spta1 (spectrin alpha, erythrocytic 1): Spta1<sph-ha>/Spta1<sph-ha> PMID:658175; Spta1<sph-ha>/Spta1<+> PMID:658175; Spta1<sph>/Spta1<sph> PMID:1832936; 1 more
- Sptb (spectrin beta, erythrocytic): Sptb<ja>/Sptb<+> PMID:658175; Sptb<ja>/Sptb<ja> PMID:658175
